# sphingolipid catabolic process (GO:0030149)

Organism: Caenorhabditis elegans
Source: WormEnrichr library GO Biological Process GeneRIF
Set type: genes linked to the term through PubMed papers that mention both

Genes (10):
tat-1 cgt-3 cgt-1 manf-1 sphk-1 hyl-2 ced-9 tat-2 apg-1 cgt-2
